# cristae formation (GO:0042407)

Organism: Mus musculus
Source: miEAA, GO Annotations indirect mature

microRNAs (31):
mmu-miR-129-1-3p mmu-miR-129-2-3p mmu-miR-129-5p mmu-miR-1896 mmu-miR-190a-5p mmu-miR-1b-5p mmu-miR-223-3p mmu-miR-26a-5p mmu-miR-3057-5p mmu-miR-3064-5p mmu-miR-3085-3p mmu-miR-3087-3p mmu-miR-3110-5p mmu-miR-324-3p mmu-miR-329-3p mmu-miR-335-3p mmu-miR-345-3p mmu-miR-3470b mmu-miR-362-3p mmu-miR-425-5p mmu-miR-466b-3p mmu-miR-466c-3p mmu-miR-466f-3p mmu-miR-466i-3p mmu-miR-466m-3p
mmu-miR-466o-3p mmu-miR-466p-3p mmu-miR-5098 mmu-miR-5125 mmu-miR-694 mmu-miR-874-3p
